Kinase: CAMK1D (calcium/calmodulin dependent protein kinase ID)
Species: Homo sapiens
Database: KEA3, HIPPIE library
Content: binding partners from HIPPIE

Interacting proteins (35):
AMY1A, APP, ASAH1, BAG3, BNIP3L, CAMK1, CAMK1G, CAMKK1, CDC25A, CDH1, CKS2, CST1, CST4, CUL3, DCPS, GMFG, GNRHR, LAMP3, LRRK2, MUC7, NAE1, NEDD4, NEDD4L, NUCB2, PCYT2,
PICALM, POT1, QPCTL, TNFSF13, TUBB6, TUFM, UBA3, XPO1, XYLT2, ZG16B
